Organism: Homo sapiens
Source: Harmonizome dataset Pathway Commons Protein-Protein Interactions
Set type: interacting protein
Association: protein-protein associations from low-throughput or high-throughput protein-protein interaction data
Measurement: association by data aggregation

Genes (156):
PDGFRB, ZBTB25, VAV2, CUX1, FGF16, GNG8, CEP43, SYK, LRRFIP1, GNG7, GNG11, CD4, KLB, GAB2, EGFR, TEC, BTC, CD19, PIK3R3, PTPRC, GNG12, TRIM24, FGF9, KIT, PIK3CD,
BTK, NRG3, PDGFB, AXL, VAV3, TRAT1, KLRC2, GNGT1, PIK3R2, FGF18, BCR, GNB1, ERBB3, TREM2, PIP5K1B, ERBB4, GP6, KLRD1, IGHG1, BRK1, NRG2, LYN, PDPK1, APP, PLCG2,
FGR, FCER1G, GNGT2, PDGFA, FGF19, CPSF6, FGF3, GRB2, LAT2, FCGR1A, PIP5K1A, B2M, TYROBP, KDR, APCS, PIK3CA, PIK3R6, PDGFRA, FGF5, FGF1, FGF23, GRAP2, PIP5K1C, IRS2, RHOA,
CD86, WASF3, KITLG, CD80, GNB3, ZMYM2, SOS1, TXK, FGF22, PIK3AP1, PIK3R5, YES1, NRG4, GNG4, MYO18A, WASF2, ABI1, GNG3, ZAP70, LCK, AKT3, FGF20, FGFR1OP2, FGFR4, ITK,
NRG1, GNG2, HCK, WASF1, VAV1, RAC1, GNG13, AKT1, ABI2, CD28, SHC1, HLA-E, GAB1, IRS1, FGF2, GNG10, CNTRL, CDC37, CD38, FGF8, AKT2, SH2D2A, LAT, FGFR3, FYN,
GNG5, HSP90AA1, PIK3CG, CYFIP2, FRS2, GNB4, FGF17, VEGFA, BAIAP2, SRC, FGF4, NCKAP1, FGF6, GNB2, FGFR1, FGFR2, FGF10, GNB5, PIK3CB, KL, KLRK1, EREG, LCP2, PIK3R1, HBEGF,
ERBB2, FGF7, EGF, PLCG1, CD247, PTPN11

Set: FCGR3A
Fc fragment of IgG, low affinity IIIa, receptor (CD16a). This gene encodes a receptor for the Fc portion of immunoglobulin G, and it is involved in the removal of antigen-antibody complexes from the circulation, as well as other other antibody-dependent responses. This gene (FCGR3A) is highly similar to another nearby gene (FCGR3B) located on chromosome 1. The receptor encoded by this gene is expressed on natural killer (NK) cells as an integral membrane glycoprotein anchored through a transmembrane peptide, whereas FCGR3B is expressed on polymorphonuclear neutrophils (PMN) where the receptor is anchored through a phosphatidylinositol (PI) linkage. Mutations in this gene have been linked to susceptibility to recurrent viral infections, susceptibility to systemic lupus erythematosus, and alloimmune neonatal neutropenia. Alternatively spliced transcript variants encoding different isoforms have been found for this gene. [provided by RefSeq, Jul 2008] (NCBI Entrez Gene Database, 2214)
Link: http://www.ncbi.nlm.nih.gov/gene/2214
